Signature: Brain_Godard03_22genes
Species: Homo sapiens
Database: GeneSigDB
Description: Table 3. Genes comprised in stable clusters G5(S1) and G12(S1) related to specific biological processes * Information on genes listed in this table is taken from GeneCards. ** Ensembl cytogenetic band. *** Separating gene according to statistical criteria  see \Materials and Methods\" (Table S1 of supplementary information for complete gene list)."
Tissue: Brain
Study organism: Human
Platform: Clontech_Atlas_13K
Source paper: PMID 14583454, Table31

Genes (22):
- AIF1 (allograft inflammatory factor 1)
- AKAP12 (A-kinase anchoring protein 12)
- ARHGAP4 (Rho GTPase activating protein 4)
- CD74 (CD74 molecule)
- CYBB (cytochrome b-245 beta chain)
- FCGR1A (Fc gamma receptor Ia)
- FCGR3B (Fc gamma receptor IIIb)
- FCGRT (Fc gamma receptor and transporter)
- FLT1 (fms related receptor tyrosine kinase 1)
- GSTO1 (glutathione S-transferase omega 1)
- HLA-DRA (major histocompatibility complex, class II, DR alpha)
- IFITM1 (interferon induced transmembrane protein 1)
- IGFBP2 (insulin like growth factor binding protein 2)
- IGHG3 (immunoglobulin heavy constant gamma 3 (G3m marker))
- JUN (Jun proto-oncogene, AP-1 transcription factor subunit)
- MX1 (MX dynamin like GTPase 1)
- PTN (pleiotrophin)
- SOCS2 (suppressor of cytokine signaling 2)
- SOCS3 (suppressor of cytokine signaling 3)
- TYROBP (transmembrane immune signaling adaptor TYROBP)
- VEGFA (vascular endothelial growth factor A)
- ZFP36L1 (ZFP36 like 1 zinc finger CCCH-type)
